Organism: Rattus norvegicus
Source: Gene Ontology annotations
Aspect: biological process
Evidence codes: IEA electronic annotation; IMP mutant phenotype; ISO sequence orthology; ISS sequence or structural similarity

Genes annotated directly (5):
- Kcnc2 (potassium voltage-gated channel subfamily C member 2): involved in, ISS; ISO
- Kcnk3 (potassium two pore domain channel subfamily K member 3): involved in, IEA; ISO
- Kcnk9 (potassium two pore domain channel subfamily K member 9): involved in, ISS; IEA; ISO
- Slc9a3 (solute carrier family 9 member A3): involved in, IMP PMID:23990222
- Trpc4 (transient receptor potential cation channel, subfamily C, member 4): involved in, IMP PMID:26988269

GO term: regulation of action potential firing rate
Any process that regulates the frequency of action potentials in a spike train.
Identifier: GO:0099605
Parent terms: is a regulation of action potential
